Disease: Leber hereditary optic neuropathy with demyelinating disease of CNS
Species: Danio rerio
Database: Alliance of Genome Resources disease annotations
Description: A Leber plus disease characterized by Leber hereditary optic neuropathy and demyelination in the central nervous system.
Identifier: DOID:0111756
Synonyms: optic atrophy with demyelinating disease of CNS
Parent terms: is a Leber plus disease; is a Hereditary Central Nervous System Demyelinating Diseases
Evidence codes: IEA electronic annotation

Associated genes (1):
- mecr (mitochondrial trans-2-enoyl-CoA reductase): implicated via orthology, IEA based on ETR1 (Sce)
